GO0000800 lateral element
Mus musculus, miEAA, miRWalk GO mature

microRNAs (2):
mmu-miR-301b-3p, mmu-miR-124-3p
